Organism: Mus musculus
Source: CellMarker 2.0
Tissue: Brain
Condition: normal

Marker genes (2):
- Il7r (interleukin 7 receptor): experiment (PMID 33859041)
- Klrg1 (killer cell lectin-like receptor subfamily G, member 1): experiment (PMID 33859041)

Cell type: Effector CD8 T cell, Brain
Cell Ontology: CL:0001050
Papers: E2A-regulated epigenetic landscape promotes memory CD8 T cell differentiation. Proceedings of the National Academy of Sciences of the United States of America 2021 (PMID 33859041)
